Organism: Homo sapiens
Source: Harmonizome dataset COSMIC Cell Line Gene Mutation Profiles
Set type: cell line
Association: gene-cell line associations by mutation of gene in cell line
Measurement: gene mutation by data aggregation

Genes (219):
SFSWAP MAP4K1 PGM1 SELPLG DDX6 MYH15 DNMT1 SLC25A36 NUP153 NRXN3 SEMA4C FGFRL1 VPS39 SUGP2 FRAS1 LRP2 OR5AK2 GH2 LZTR1 NUAK1 ZCWPW1 SMG5 ZNF799 PRDM10 HMCN1
ABCA5 TRPV2 LRIG1 PPP2CA AKIRIN1 FGA KHNYN HELZ2 RBL1 SPEN KIF1B PDCL3 PPP4R3B RALGAPA1 PARP12 TTN TNC NOTCH2NLA GAB3 KCNQ1 FREM1 NCOR1 MUC5B PITPNM3 ATP6V0A1
SALL1 GPBP1 KIAA0825 ERVFRD-1 DDX60 DNAH9 SEZ6L2 SF3A1 SUZ12 PIAS2 ADHFE1 PRRC2C RTTN FAT4 GCNT3 ZNF205 SMOC2 RANBP2 POLN LCE3A CHRM1 FAM151A STEAP3 DIPK1B VEGFD
MYH4 TIAM2 SLC9A3 TCF4 HLA-DQB1 APLP1 ATPAF1 FCGBP PRPF40B TEKT5 FICD BMPR1B DYNC1H1 GPER1 DPP3 MYH1 NLRP14 TSHZ3 DNAJC10 ACSM4 SLC26A8 SAFB2 GABRA4 MORN1 SCNN1D
MEGF10 PDZRN4 MYO10 EML6 FAT3 DNAH11 AGXT ADAM2 BEST3 ATP2A2 HYDIN ITGA2B RNF123 MAPK9 EVC2 SCNM1 BCAS1 BBIP1 KCTD21 ZNF77 CEACAM6 RPS26P3 SLC18A2 MALT1 SLIT3
DCAF11 UACA KRTAP10-9 RASA3 KCNMA1 IPO5 PSORS1C1 RHOBTB2 CMYA5 DNAH2 GRAMD4 TNIP3 FGD3 NFRKB SHLD2P1 PROP1 SCN7A EXOC4 HAAO CRB1 NBEAL2 CD6 ANGPTL5 TRPC7 ZFY
CCDC148 C2CD2 RPUSD3 NFYA USP48 KLK7 PLPP4 SLC24A1 ADAMTS12 PALMD DNAAF1 HELZ PPARGC1B HLA-C SON OR4C3 NDUFB8 LIPI EIF4A2 FASN KCTD7 NARS2 ADAM32 OR4K17 TSSK2
ALDH3B2 RFX6 STARD13 RSKR E4F1 KRTAP11-1 STRBP TSHZ1 ICAM3 MTO1 USP29 AHNAK AHNAK2 PPFIBP1 TNK2 BBX GABPB2 HDAC11 ADAMTSL2 TNRC6B UQCRC2 MUC5AC ADCY7 ESRRA GRIN3B
CERS3 COL19A1 DOK3 PCSK5 PRAMEF1 UBN1 STK11 MYH3 CLSTN3 SMTN CAPRIN1 CLEC4E GRHPR RNASE8 KMT2A SEMA3F SYNE3 LRP1B ACSS3

Gene list: RPMI-2650
Human nasal septum squamous cell carinoma cell line; established from the pleural effusion of a 52-year-old man with anaplastic squamous cell carcinoma of the nasal septum in 1962. (BRENDA Tissue and Enzyme Source Ontology, BTO_0004205)
